GO term: barbed-end actin filament capping
Species: Canis lupus familiaris
Database: Gene Ontology annotations
Description: The binding of a protein or protein complex to the barbed (or plus) end of an actin filament, thus preventing the addition, exchange or removal of further actin subunits.
Identifier: GO:0051016
Synonyms: barbed-end actin capping activity; barbed-end F-actin capping activity; plus-end actin filament capping activity; plus-end F-actin capping activity
Parent terms: is a actin filament capping
Aspect: biological process
Evidence codes: IBA biological aspect of ancestor; IEA electronic annotation

Genes annotated directly (3):
- CAPZA2 (capping actin protein of muscle Z-line subunit alpha 2): involved in, IEA; IBA
- LOC612266 (F-actin-capping protein subunit alpha-1-like): involved in, IEA; IBA
- CAPZA3 (capping actin protein of muscle Z-line subunit alpha 3): involved in, IEA; IBA

Genes annotated directly: involved in, IEA (7):
ADD1 ADD3 CAPG CAPZB GSN TWF1 VILL

Genes annotated directly: involved in, IBA; IEA (7):
- FLII (FLII actin remodeling protein)
- ADD2 (adducin 2)
- VIL1 (villin 1)
- TWF2 (twinfilin actin binding protein 2)
- SVIL (supervillin)
- AVIL (advillin)
- SCIN (scinderin)
